Organism: Homo sapiens
Source: Gene Ontology annotations
Aspect: biological process
Evidence codes: IDA direct assay; IEA electronic annotation; IMP mutant phenotype

Genes annotated directly (2):
- RYR2 (ryanodine receptor 2): involved in, IMP PMID:15044459; IEA
- CAPN10 (calpain 10): involved in, IDA PMID:15044459; IEA

GO term: type B pancreatic cell apoptotic process
Any apoptotic process in a type B pancreatic cell, a cell located towards center of the islets of Langerhans that secretes insulin.
Identifier: GO:0097050
Synonyms: pancreatic B cell apoptosis; pancreatic beta cell apoptosis
Parent terms: is a epithelial cell apoptotic process
